# neoplasm of the pancreas

Organism: Homo sapiens
Source: Harmonizome dataset HPO Gene-Disease Associations
Set type: phenotype
Association: gene-phenotype associations by mapping disease genes to disease phenotypes
Measurement: association by data aggregation

Genes (45):
AAGAB BMPR1A BRCA2 CDC73 CDK4 CDKN2A CDKN2B CDKN2D CHEK2 COL14A1 CTC1 DKC1 EPCAM EWSR1 ITS KRAS LRRFIP2 MC1R MDM2 MEN1 MLH1 MLH3 MSH2 MSH6 NHP2
NOP10 NOTCH3 PDGFRB PIK3CA PMS1 PMS2 POT1 RTEL1 SMAD4 SPINK1 STK11 TERC TERT TGFBR2 TINF2 TP53 USB1 VHL WRAP53 WT1

Link: http://compbio.charite.de/hpoweb/showterm?id=HP:0002894
